# DMPK (DM1 protein kinase)

Organism: Homo sapiens
Source: KEA3, ARCHS4.coexp library
Content: genes co-expressed with the kinase across public RNA-seq samples

Co-expressed genes (300):
ACADVL ACAP3 ACP4 ACTN2 ADCY6 ADGRA2 ADPRHL1 ALPK3 AMH ANAPC2 ANTKMT APOBEC2 ARFGAP1 ARHGAP39 ARHGDIA ARHGEF17 ASB10 ATN1 ATP2A2 AVPR2 B4GALNT4 BCAR1 BRICD5 BTBD2 C1QTNF8
CACNA1S CACNG1 CACTIN CAMTA2 CASKIN2 CASQ2 CAV3 CCDC166 CD151 CDC42BPB CEP170B CHRND CHRNG CIMAP1A CIMAP1B CIRBP CKM CKMT2 CLUH CNOT12 COL16A1 CORO6 COX6A2 COX7A1 CSDC2
CSNK1D CSPG4P11 CSRP3 CTIF CUEDC1 CUL7 DAB2IP DAPK3 DES DNASE1L2 DOK7 DUS1L DVL1 DVL3 E4F1 EFEMP2 EME2 ENO3 ERF FABP3 FASTK FHL1 FITM1 FKBP10 FLNC
FOXD4L3 FOXD4L4 FSCN2 FXYD1 FYCO1 FZR1 GGA3 GGCX GIPC3 GLI4 GLIS2 GPC1 GYS1 HAGHL HEXIM1 HRC HSD17B1P1 HSPB6 HSPB7 HSPB8 IFFO1 INF2 INPPL1 INTS1 ITGA7
ITGB1BP2 JMJD8 JPH2 KANK2 KAZALD1 KIF1C KLHL41 LAMB2 LDB3 LENEP LENG8 LIMS2 LMOD2 LRFN4 LRRC14B LRRC24 LTBP3 LTBP4 LZTR1 LZTS2 MAFK MAMDC4 MAP3K12 MAP4 MAP7D1
MAPK15 MAPK8IP3 MAST2 MB MC1R MCCD1 MCRIP2 MEGF8 METRN MFN2 MFSD12 MIB2 MPRIP MRC2 MSH4 MSLNL MTSS2 MXRA8 MYADML2 MYBPC3 MYH7 MYL11 MYL2 MYL3 MYL9
MYO18A MYO18B MYO1C MYOG MYOM1 MYOM2 MYOM3 MYOZ2 MYPN MZF1 NCKAP5L NCOR2 NEURL4 NFE2L1 NFIC NFIX NLGN2 NMRK2 NRAP NTF6A NTN3 OBSCN OBSL1 OGDH OR6L2P
P2RY11 PACS2 PACSIN3 PAQR4 PDLIM7 PERM1 PFKM PGAM2 PHLDB1 PIP5K1C PKD1 PKD1P1 PLPP7 POPDC2 PPP1R12C PRKACA PRKAG3 PROB1 PRR12 PRR25 PTOV1 PTP4A3 RAB11FIP3 RAB26 RABL6
RBM24 RCE1 RECQL4 RHBDF1 RHOBTB2 RNF224 RNF225 RTEL1-TNFRSF6B RTN2 RYR1 S100A1 SBF1 SCAF1 SCN4A SCN5A SCRIB SEMA6C SGCA SGCD SGCG SGSM2 SH3GLB2 SH3PXD2A SHISA4 SIX5
SLC12A4 SLC27A1 SLC33A2 SLC38A10 SLC4A3 SLFNL1 SMARCD3 SMPX SMTN SMYD1 SNRNP70 SNTA1 SPEG SPHK2 SPSB2 SRL SRPK3 SSC5D ST3GAL2 STAC3 STK11 STYXL2 SVIL SYDE1 SYMPK
SYNPO SYNPO2 SYNPO2L SYPL2 TAOK2 TAS1R3 TCAP TEAD3 TEX2 TIGD5 TMC5 TMEM120B TMEM184A TMEM259 TMPRSS9 TNK2 TNNC1 TNNI1 TNNT1 TNNT2 TNNT3 TNRC18 TNS2 TOM1L2 TPM2
TRIM41 TRIM54 TSC2 TSPAN9 TSSK5P TXLNB ULK1 UNC45B WFIKKN1 XIRP1 ZBTB12 ZBTB47 ZC3H7B ZDHHC8 ZMIZ2 ZNF276 ZNF324 ZNF358 ZNF446 ZNF629 ZNF646 ZNF831 ZNF865 ZSWIM4 ZSWIM8
